Cell type: T follicular helper(Tfh) cell, Lymph node
Species: Mus musculus
Database: CellMarker 2.0
Cell Ontology: CL:0002038
Papers: Negative Co-stimulation Constrains T Cell Differentiation by Imposing Boundaries on Possible Cell States. Immunity 2019 (PMID 30926234) | Neonatal T Follicular Helper Cells Are Lodged in a Pre-T Follicular Helper Stage Favoring Innate Over Adaptive Germinal Center Responses. Frontiers in immunology 2019 (PMID 31456798)
Tissue: Lymph node
Condition: normal

Marker genes (4):
- Bcl6 (B cell leukemia/lymphoma 6): experiment (PMID 31456798)
- Cxcr5 (C-X-C motif chemokine receptor 5): experiment (PMID 31456798)
- Icos (inducible T cell co-stimulator): experiment (PMID 30926234)
- Pdcd1 (programmed cell death 1): reported as PD-1; experiment (PMID 30926234, 31456798)
